TPBG (Homo sapiens): relations recorded in MSigDB transcription factor motif sets

TPBG has its expression controlled by E2F1; EGR1; GFI1; JUN; MAF; MAZ; MEF2A; SP1; SP3.